Gene set: response to hermaphrodite contact (GO:0034606)
Species: Caenorhabditis elegans
Database: WormEnrichr library GO Biological Process 2018
Set type: genes annotated to a Gene Ontology biological process

Genes (10):
pkd-2, nphp-1, stam-1, cwp-5, kin-3, rcan-1, nphp-4, kin-10, tax-6, lov-1
